Gene list: Sulfur metabolism
Species: Saccharomyces cerevisiae
Database: YeastEnrichr library KEGG 2019
Set type: genes taking part in a curated pathway

Genes (13):
MET10, MET22, APA2, TUM1, MET17, MCY1, MET3, STR2, APA1, MET5, MET2, MET14, MET16
